Organism: Schizosaccharomyces pombe
Source: PomBase single-locus phenotype annotations

Genes whose perturbation gives this phenotype (1):
- wsc1 (transmembrane receptor Wsc1): wsc1deltaTMD (partial_amino_acid_deletion, Not assayed or wild type, microscopy) PMID:34666001; wsc1deltaSTR (partial_amino_acid_deletion, Not assayed or wild type, microscopy) PMID:34666001; wsc1delta (deletion, microscopy) PMID:34666001; 3 more

Phenotype: cell sensitive to mechanical stress
A cell phenotype in which a vegetative cell dies at a level of mechanical stress that wild-type cells can normally withstand.
Identifier: FYPO:0008012
Parent terms: is a abnormal vegetative cell phenotype
